# fatty acid biosynthetic process

Organism: Schizosaccharomyces pombe
Source: Gene Ontology annotations
Aspect: biological process
Evidence codes: IBA biological aspect of ancestor; IC inferred by curator; IDA direct assay; IEA electronic annotation; ISO sequence orthology; ISS sequence or structural similarity

The chemical reactions and pathways resulting in the formation of a fatty acid, any of the aliphatic monocarboxylic acids that can be liberated by hydrolysis from naturally occurring fats and oils. Fatty acids are predominantly straight-chain acids of 4 to 24 carbon atoms, which may be saturated or unsaturated; branched fatty acids and hydroxy fatty acids also occur, and very long chain acids of over 30 carbons are found in waxes.

Genes annotated directly (16):
- acl1 (ATP citrate synthase subunit 1): involved in, IBA
- acl2 (ATP-citrate synthase subunit 2): involved in, ISS
- cem1 (3-oxoacyl-): involved in, IEA; IBA
- cut6 (acetyl-CoA/biotin carboxylase): involved in, IEA; IBA
- etr1 (enoyl-acyl-carrier-protein reductase etr1): involved in, ISO
- fas1 (fatty acid synthase beta subunit Fas1): involved in, IDA PMID:9693066; IEA
- fas2 (fatty acid synthase alpha subunit Fas2): involved in, IDA PMID:9693066; IEA
- htd2 (3-hydroxyacyl-ACP dehydratase Htd2): involved in, ISS
- ifa38 (ketoreductase): involved in, IEA
- mct1 (S-malonyltransferase Mct1): involved in, IBA; IEA
- oar2 (3-oxoacyl-): involved in, IBA; IEA
- phs1 (phosphoprotein phosphatase Phs1): involved in, IEA
- ppt2 (holo-): involved in, IEA
- SPOM_SPAC4H3.09 (type II fatty acid synthase subunit): involved in, IEA; ISS
- the13 (acyl-CoA thioesterase): involved in, IC
- the4 (acyl-coenzyme A thioesterase The4): involved in, IC

Further genes annotated to more specific terms (8):
acb1, elo1, elo2, lip2, lip5, lsd90, ole1, tsc13

Identifier: GO:0006633
Synonyms: fatty acid anabolism; fatty acid biosynthesis; fatty acid formation; fatty acid synthesis
Parent terms: is a fatty acid metabolic process; is a lipid biosynthetic process; is a monocarboxylic acid biosynthetic process
Child terms with annotated genes: unsaturated fatty acid biosynthetic process (1); lipoate biosynthetic process (3); fatty acid elongation (5); long-chain fatty acid biosynthetic process (3); very long-chain fatty acid biosynthetic process (5)
